Multiple myeloma
Homo sapiens, Enrichr library Rare Diseases GeneRIF Gene Lists

Set type: genes associated with a disease
Resource: https://www.ncbi.nlm.nih.gov/gene/about-generif

Genes (181):
KDR, PKM, CDCA7L, CSNK2A1, SSX2, AATF, IFNG, PON1, SOCS1, MIR135B, VDR, PIM2, SPP1, HIF1A, IL10, ERN1, TIMP1, TP53, AGO2, MEG3, SDC1, ATF4, CCND2, NCAM1, FGF23,
ACP5, RELN, NRAS, SP1, TNFSF10, EPOR, MIR222, PPARGC1A, MIR221, CXCR4, TNFAIP3, XPO1, ITGA5, MMP9, UCHL1, DKK1, BCL6, CD200, TNFSF11, CDKN1A, SELPLG, MYC, IRF4, CD44, SPHK1,
CTLA4, TNFSF13B, MCL1, SLAMF7, MTOR, KRAS, MAPK1, MIR155, CIP2A, LY9, PTK2B, ABL1, CSNK1A1, TGFB1, BCL2L1, P2RX7, FN1, MMP13, PPIA, CTNNB1, CDKN2A, IKZF1, VCP, BAX, DDB1,
MICA, MIRLET7B, IKZF3, CCND1, TNF, MIR451A, IL1B, FGFR3, MIR137, CRBN, IL17A, CCL3, SQSTM1, FOXM1, VEGFA, NAMPT, BCL2L11, CCN1, EZH2, NEK2, PTP4A3, EPHA3, JAG1, GAS6, NFE2L2,
XBP1, MIR29B1, TNFRSF11B, H3C14, BTK, BSG, PLAU, DIS3, NOTCH1, TRAF3, ELL2, BCL9, KIT, KLF6, ANGPT1, TYMP, ANGPT2, CCR1, STAT3, CHI3L1, BECN1, CCL2, TLR4, MIR181A1, TWIST1,
TNFRSF11A, MIR140, PIK3CA, MALAT1, GDF15, GJA1, CDKN2B, CASP3, MAF, TNFRSF17, TNIK, ITGA4, CKS1B, EIF4E, BRAF, BCL2, VCAN, MAGEC1, CDKN2C, CD274, ADAM10, PRDM1, BMI1, ITGB1, SLC7A5,
NFKB1, ABCB1, MITF, EIF4G1, CXCL12, MET, AKT1, MIR19A, MTHFR, MIR21, PTPRC, JAK1, RUNX2, ITGB3, CD40LG, RARA, MYD88, SPI1, SPRY2, TENT5C, HSPA5, HDAC4, DEPTOR, HPSE, MIR15A,
PTPN6, CD38, DNMT1, DAPK1, NSD2, IL6
